Phenotype: renal system process
Species: Danio rerio
Database: ZFIN single-gene phenotypes, by affected structure or process
Description: An organ system process carried out by any of the organs or tissues of the renal system. The renal system maintains fluid balance, and contributes to electrolyte balance, acid/base balance, and disposal of nitrogenous waste products. In humans, the renal system comprises a pair of kidneys, a pair of ureters, urinary bladder, urethra, sphincter muscle and associated blood vessels; in other species, the renal system may comprise related structures (e.g., nephrocytes and malpighian tubules in Drosophila).
Identifier: GO:0003014
Synonyms: excretory system process
Parent terms: is a system process
Child terms with annotated genes: renal water homeostasis (1); renal water transport (1); renal absorption (1); renal filtration (62)
Aspect: biological process

Genes whose perturbation gives this phenotype (8):
- bbs5 (Bardet-Biedl syndrome 5): (process quality) zf106Tg + MO2-bbs5 ZDB-PUB-140513-494
- cd164 (CD164 molecule, sialomucin): (disrupted) AB + MO1-cd164 ZDB-PUB-120928-8
- etv5a (ETS variant transcription factor 5a): (decreased occurrence) WT + MO1-etv5a ZDB-PUB-160202-11
- igf2b (insulin like growth factor 2b): (disrupted) AB/TU + MO1-igf2b + MO2-igf2b ZDB-PUB-090518-24
- kcnj10a (potassium inwardly rectifying channel subfamily J member 10a): (disrupted) TL + MO1-kcnj10a ZDB-PUB-130402-14
- mecom (MDS1 and EVI1 complex locus): (decreased process quality) WT + MO3-mecom + MO4-mecom ZDB-PUB-140127-13
- tp73 (tumor protein p73): (disrupted) WT + MO1-tp73 + MO2-tp73 ZDB-PUB-080422-7
- trpm7 (transient receptor potential cation channel, subfamily M, member 7): (decreased process quality) trpm7<b508/b508> ZDB-PUB-101011-25

Further genes annotated to more specific terms (63):
- glcci1a (glucocorticoid induced 1a)
- wt1a (WT1 transcription factor a)
- schip1 (schwannomin interacting protein 1)
- casp9 (caspase 9, apoptosis-related cysteine peptidase)
- sulf1 (sulfatase 1)
- sulf2a (sulfatase 2a)
- osr1 (odd-skipped related transcription factor 1)
- nostrin (nitric oxide synthase trafficking)
- farp1 (FERM, ARH/RhoGEF and pleckstrin domain protein 1)
- fxn (frataxin)
- ctnnb1 (catenin beta 1)
- nphs2 (NPHS2 stomatin family member, podocin)
- nphs1 (NPHS1 adhesion molecule, nephrin)
- kirrel2 (kirre like nephrin family adhesion molecule 2)
- upk3b (uroplakin 3b)
- shank3b (SH3 and multiple ankyrin repeat domains 3b)
- crb2b (crumbs cell polarity complex component 2b)
- sulf2b (sulfatase 2b)
- myh9a (myosin, heavy chain 9a, non-muscle)
- nup133 (nucleoporin 133)
- shroom3 (shroom family member 3)
- atp5if1a (ATP synthase inhibitory factor subunit 1a)
- kcnq1.1 (potassium voltage-gated channel subfamily Q member 1, tandem duplicate 1)
- sim1a (SIM bHLH transcription factor 1a)
- kirrel1b (kirre like nephrin family adhesion molecule 1b)
- iqgap2 (IQ motif containing GTPase activating protein 2)
- inf2 (inverted formin 2)
- osbpl7 (oxysterol binding protein-like 7)
- cldn5a (claudin 5a)
- anln (anillin, actin binding protein)
- apol1 (apolipoprotein L1)
- gldc (glycine decarboxylase)
- tmem260 (transmembrane protein 260)
- septin15 (septin 15)
- bbs9 (Bardet-Biedl syndrome 9)
- cnnm2a (cyclin and CBS domain divalent metal cation transport mediator 2a)
- tbc1d8b (TBC1 domain family member 8B)
- tmem234 (transmembrane protein 234)
- p4htmb (prolyl 4-hydroxylase, transmembrane b)
- noto (notochord homeobox)
- kmo (kynurenine 3-monooxygenase)
- ofd1 (OFD1 centriole and centriolar satellite protein)
- rabgef1 (RAB guanine nucleotide exchange factor (GEF) 1)
- ocrl (OCRL inositol polyphosphate-5-phosphatase)
- tyro3 (TYRO3 protein tyrosine kinase)
- myo1ca (myosin Ic, paralog a)
- vhl (von Hippel-Lindau tumor suppressor)
- myo1cb (myosin Ic, paralog b)
- slc43a1a (solute carrier family 43 member 1a)
- ralgps1 (Ral GEF with PH domain and SH3 binding motif 1)
- prkceb (protein kinase C, epsilon b)
- fto (FTO alpha-ketoglutarate dependent dioxygenase)
- cfl1 (cofilin 1)
- lrp2a (low density lipoprotein receptor-related protein 2a)
- col4a4 (collagen, type IV, alpha 4)
- dnm2b (dynamin 2b)
- camk2g1 (calcium/calmodulin dependent protein kinase II gamma 1)
- rapgef2b (Rap guanine nucleotide exchange factor 2b)
- npnta (nephronectin a)
- col4a3 (collagen, type IV, alpha 3)
- vegfaa (vascular endothelial growth factor Aa)
- cd2ap (CD2 associated protein)
- emp2 (epithelial membrane protein 2)
